# LINC02326

Organism: Homo sapiens
Source: Enrichr library lncHUB lncRNA Co-Expression
Set type: genes whose expression correlates most with the named gene across public RNA-seq samples
Resource: https://amp.pharm.mssm.edu/lnchub/

Genes (100):
- ACP3 (acid phosphatase 3)
- PAOX (polyamine oxidase)
- TIGD6 (tigger transposable element derived 6)
- RLN1 (relaxin 1)
- ALDH1A3 (aldehyde dehydrogenase 1 family member A3)
- TMEFF2 (transmembrane protein with EGF like and two follistatin like domains 2)
- TBL1Y (transducin beta like 1 Y-linked)
- TBPL1 (TATA-box binding protein like 1)
- KLK3 (kallikrein related peptidase 3)
- MESP1 (mesoderm posterior bHLH transcription factor 1)
- MON1B (MON1 vesicular trafficking associated B)
- BHLHA15 (basic helix-loop-helix family member a15)
- SIM2 (SIM bHLH transcription factor 2)
- HOXB13 (homeobox B13)
- CHRM1 (cholinergic receptor muscarinic 1)
- ENDOD1 (endonuclease domain containing 1)
- GLB1L3 (galactosidase beta 1 like 3)
- RNF41 (ring finger protein 41)
- SRARP (steroid receptor associated and regulated protein)
- HMG20B (high mobility group 20B)
- ALOX15B (arachidonate 15-lipoxygenase type B)
- ZNF613 (zinc finger protein 613)
- SLC45A3 (solute carrier family 45 member 3)
- POTEM (POTE ankyrin domain family member M)
- OR5B2 (olfactory receptor family 5 subfamily B member 2)
- POTEG (POTE ankyrin domain family member G)
- NUDT8 (nudix hydrolase 8)
- PLPP6 (phospholipid phosphatase 6)
- OR52I1 (olfactory receptor family 52 subfamily I member 1)
- SPDEF (SAM pointed domain containing ETS transcription factor)
- NANS (N-acetylneuraminate synthase)
- NCAPD3 (non-SMC condensin II complex subunit D3)
- TRPV6 (transient receptor potential cation channel subfamily V member 6)
- TRPM4 (transient receptor potential cation channel subfamily M member 4)
- RABEP2 (rabaptin, RAB GTPase binding effector protein 2)
- FAAH (fatty acid amide hydrolase)
- KLK4 (kallikrein related peptidase 4)
- FAM174B (family with sequence similarity 174 member B)
- FAM3B (FAM3 metabolism regulating signaling molecule B)
- SLC30A4 (solute carrier family 30 member 4)
- LRRC26 (leucine rich repeat containing 26)
- PRIM2 (DNA primase subunit 2)
- YIPF1 (Yip1 domain family member 1)
- MCCC2 (methylcrotonyl-CoA carboxylase subunit 2)
- MIOS (meiosis regulator for oocyte development)
- SMIM21 (small integral membrane protein 21)
- NEDD4L (NEDD4 like E3 ubiquitin protein ligase)
- GDF15 (growth differentiation factor 15)
- BANK1 (B cell scaffold protein with ankyrin repeats 1)
- THYN1 (thymocyte nuclear protein 1)
- ZNF350 (zinc finger protein 350)
- TSPAN1 (tetraspanin 1)
- STEAP2 (STEAP2 metalloreductase)
- TXNDC16 (thioredoxin domain containing 16)
- PAK1IP1 (PAK1 interacting protein 1)
- NAAA (N-acylethanolamine acid amidase)
- RWDD2A (RWD domain containing 2A)
- STEAP1 (STEAP family member 1)
- PCNX4 (pecanex 4)
- ADPRM (ADP-ribose/CDP-alcohol diphosphatase, manganese dependent)
- NLRP8 (NLR family pyrin domain containing 8)
- NKX3-1 (NK3 homeobox 1)
- SORD (sorbitol dehydrogenase)
- PNPLA7 (patatin like domain 7, lysophospholipase)
- BEND4 (BEN domain containing 4)
- TRIM68 (tripartite motif containing 68)
- PIGH (phosphatidylinositol glycan anchor biosynthesis class H)
- C1QTNF9 (C1q and TNF related 9)
- ARHGEF26 (Rho guanine nucleotide exchange factor 26)
- H2AJ (H2A.J histone)
- PDLIM5 (PDZ and LIM domain 5)
- ACAD8 (acyl-CoA dehydrogenase family member 8)
- SLC2A12 (solute carrier family 2 member 12)
- DHRS7 (dehydrogenase/reductase 7)
- GLB1L2 (galactosidase beta 1 like 2)
- RCAN3 (regulator of calcineurin 3)
- GABRG3 (gamma-aminobutyric acid type A receptor subunit gamma3)
- MIPEP (mitochondrial intermediate peptidase)
- TRIM36 (tripartite motif containing 36)
- OR52I2 (olfactory receptor family 52 subfamily I member 2)
- ARHGAP6 (Rho GTPase activating protein 6)
- SMS (spermine synthase)
- ANO7 (anoctamin 7)
- ANKRD37 (ankyrin repeat domain 37)
- CYP2U1 (cytochrome P450 family 2 subfamily U member 1)
- CAMKK2 (calcium/calmodulin dependent protein kinase kinase 2)
- ADRB1 (adrenoceptor beta 1)
- RDH11 (retinol dehydrogenase 11)
- PRAC2 (PRAC2 small nuclear protein)
- POTEH (POTE ankyrin domain family member H)
- CPNE4 (copine 4)
- ABCC4 (ATP binding cassette subfamily C member 4 (PEL blood group))
- C1QTNF9B (C1q and TNF related 9B)
- CREB3L4 (cAMP responsive element binding protein 3 like 4)
- TMPRSS2 (transmembrane serine protease 2)
- MTARC1 (mitochondrial amidoxime reducing component 1)
- LMAN1L (lectin, mannose binding 1 like)
- TRPM8 (transient receptor potential cation channel subfamily M member 8)
- BBS4 (Bardet-Biedl syndrome 4)
- CHRNA2 (cholinergic receptor nicotinic alpha 2 subunit)
